Disease: episodic ataxia
Species: Rattus norvegicus
Database: Rat Genome Database disease ontology annotations
Description: A hereditary ataxia characterized by sporadic bouts of ataxia with or without continuous muscle movement.
Identifier: DOID:963
Synonyms: hereditary episodic ataxia
Parent terms: is a hereditary ataxia
Child terms with annotated genes: episodic ataxia type 1 (2); episodic ataxia type 2 (1); episodic ataxia type 5 (1); episodic ataxia type 6 (1); episodic ataxia type 9 (1)
Evidence codes: ISO sequence orthology

Genes annotated directly (17):
- Itpr1 (inositol 1,4,5-trisphosphate receptor, type 1): ISO from ClinVar PMID:28492532
- Gch1 (GTP cyclohydrolase 1): ISO from ClinVar PMID:12391354
- Scn4a (sodium voltage-gated channel alpha subunit 4): ISO from ClinVar PMID:25741868
- Kcna1 (potassium voltage-gated channel subfamily A member 1): ISO from ClinVar PMID:20301785
- Rnu6atac (RNA, U6atac small nuclear): ISO from ClinVar PMID:25741868
- Atp1a3 (ATPase Na+/K+ transporting subunit alpha 3): ISO from ClinVar PMID:24468074
- Cacnb4 (calcium voltage-gated channel auxiliary subunit beta 4): ISO PMID:10762541
- Slc2a1 (solute carrier family 2 member 1): ISO from ClinVar PMID:26193382
- Adcy5 (adenylate cyclase 5): ISO from ClinVar PMID:28492532
- Cacna1a (calcium voltage-gated channel subunit alpha1 A): ISO from ClinVar PMID:10371528
- Slc13a3 (solute carrier family 13 member 3): ISO from ClinVar PMID:17576681
- Tango2 (transport and golgi organization 2 homolog): ISO from ClinVar PMID:32581362
- Sema4d (semaphorin 4D): ISO from ClinVar PMID:25741868
- Slc6a1 (solute carrier family 6 member 1): ISO from ClinVar PMID:25741868
- Nlrp3 (NLR family, pyrin domain containing 3): ISO from ClinVar PMID:25741868
- Scn2a (sodium voltage-gated channel alpha subunit 2): ISO from ClinVar PMID:18414213
- Scn8a (sodium voltage-gated channel alpha subunit 8): ISO from ClinVar PMID:25741868

Genes annotated directly: ISO from ClinVar (5):
Kcnt1, Elovl4, Gabra4, Mboat7, Pmpcb

Further genes annotated to more specific terms (2):
Kcna1<Adms>, Slc1a3
